Disease: Oculomotor apraxia
Species: Homo sapiens
Database: DisGeNET, all sources
UMLS: C3489733
Class: Disease or Syndrome

Score 0.1 to 0.3 (87):
SETX, APTX, MRE11, NPHP1, XRCC1, PNKP, PIK3R5, AHI1, INPP5E, APP, ARL3, ATM, BCR, BRAF, ERCC8, TPP1, CRKL, DLAT, FOXG1, GBA1, GRID2, ITPR1, MAPT, MYO9A, PDE6D,
MAPK1, PSEN1, PSEN2, PEX2, RORA, ATXN2, SORL1, SPR, TYROBP, GPAA1, SQSTM1, CACNA1G, PIGL, CEP104, KIAA0586, DNM1L, STUB1, ABCA7, TUBB3, TOMM40, SLC30A9, PIBF1, AFG3L2, DHX30, KATNIP,
RPGRIP1L, B9D1, PGAP2, EXOSC3, TMEM216, UFC1, TMEM138, SUFU, TREM2, MKS1, CWF19L1, PIGV, NGLY1, ZC4H2, CC2D2A, TMEM237, CPLANE1, FA2H, TMEM231, TCTN1, CSPP1, TCTN2, CEP290, ARMC9, BLTP1,
TMEM107, PIGO, PIGY, TMEM67, PGAP3, CEP41, TOE1, CEP120, ARL13B, HYLS1, PIGW, LAMA1

Score below 0.1, mostly text-mined (5):
AFP ADCY5 ALDH3A2 CSTB TPO
